Organism: Rattus norvegicus
Source: Rat Genome Database disease ontology annotations
Evidence codes: ISO sequence orthology

Genes annotated directly (51):
- Afg3l2 (AFG3 like matrix AAA peptidase subunit 2): ISO from ClinVar PMID:25741868 | onset, ISO PMID:22022284
- Ahdc1 (AT hook, DNA binding motif, containing 1): ISO from ClinVar PMID:25741868
- Ampd2 (adenosine monophosphate deaminase 2): ISO from ClinVar PMID:25741868
- Apob (apolipoprotein B): ISO from ClinVar PMID:25741868
- Atp1a2 (ATPase Na+/K+ transporting subunit alpha 2): ISO from ClinVar PMID:25741868
- Atp2b3 (ATPase plasma membrane Ca2+ transporting 3): ISO from ClinVar PMID:25741868
- C1h19orf12 (similar to human chromosome 19 open reading frame 12): ISO from ClinVar PMID:25741868
- Cacna1g (calcium voltage-gated channel subunit alpha1 G): ISO from ClinVar PMID:25741868
- Cacnb4 (calcium voltage-gated channel auxiliary subunit beta 4): ISO from ClinVar PMID:25741868
- Ccdc88c (coiled-coil and HOOK domain protein 88C): ISO from ClinVar PMID:25741868
- Cep290 (centrosomal protein 290): ISO from ClinVar PMID:16909394
- Cln6 (CLN6, transmembrane ER protein): ISO from ClinVar PMID:25741868
- Coq4 (coenzyme Q4): ISO from ClinVar PMID:25658047
- Cyp7b1 (cytochrome P450 family 7 subfamily B member 1): ISO from ClinVar PMID:25741868
- Dab1 (DAB adaptor protein 1): ISO from ClinVar PMID:25741868
- Dars2 (aspartyl-tRNA synthetase 2 (mitochondrial)): ISO from ClinVar PMID:25741868
- Dnmt1 (DNA methyltransferase 1): ISO from ClinVar PMID:25741868
- Elovl4 (ELOVL fatty acid elongase 4): ISO from ClinVar PMID:25741868
- Exosc8 (exosome component 8): ISO from ClinVar PMID:25741868
- Fa2h (fatty acid 2-hydroxylase): ISO from ClinVar PMID:25741868
- Fat2 (FAT atypical cadherin 2): ISO from ClinVar PMID:25741868
- Galc (galactosylceramidase): ISO from ClinVar PMID:25741868
- Gjc2 (gap junction protein, gamma 2): ISO from ClinVar PMID:22833003
- Hars1 (histidyl-tRNA synthetase 1): ISO from ClinVar PMID:25741868
- Hpdl (4-hydroxyphenylpyruvate dioxygenase-like): ISO from ClinVar PMID:25741868
- Kcna3 (potassium voltage-gated channel subfamily A member 3): ISO from ClinVar PMID:25741868
- Kcnma1 (potassium calcium-activated channel subfamily M alpha 1): ISO from ClinVar PMID:25741868
- Kcnv2 (potassium voltage-gated channel modifier subfamily V member 2): ISO from ClinVar PMID:17896311
- Kif1a (kinesin family member 1A): ISO from ClinVar PMID:25741868
- Kif1c (kinesin family member 1C): ISO from ClinVar
- Mks1 (MKS transition zone complex subunit 1): ISO from ClinVar PMID:25741868
- Mtpap (mitochondrial poly(A) polymerase): ISO from ClinVar PMID:25741868
- Naglu (N-acetyl-alpha-glucosaminidase): ISO from ClinVar PMID:25741868
- Pex10 (peroxisomal biogenesis factor 10): ISO from ClinVar PMID:10862081
- Pik3r5 (phosphoinositide-3-kinase, regulatory subunit 5): ISO from ClinVar PMID:25741868
- Pnpla6 (patatin like domain 6, lysophospholipase): ISO from ClinVar PMID:25741868
- Polr3a (RNA polymerase III subunit A): ISO from ClinVar PMID:16199547
- Pum1 (pumilio RNA-binding family member 1): ISO from ClinVar PMID:25741868
- Sacs (sacsin molecular chaperone): ISO from ClinVar PMID:25741868
- Scn2a (sodium voltage-gated channel alpha subunit 2): ISO from ClinVar PMID:25741868
- Scn8a (sodium voltage-gated channel alpha subunit 8): ISO from ClinVar PMID:25741868
- Setx (senataxin): ISO from ClinVar PMID:25741868
- Slc25a46 (solute carrier family 25, member 46): ISO from ClinVar PMID:25741868
- Sptan1 (spectrin, alpha, non-erythrocytic 1): ISO from ClinVar PMID:25741868
- Stxbp1 (syntaxin binding protein 1): ISO from ClinVar PMID:18414213
- Syne1 (spectrin repeat containing nuclear envelope protein 1): ISO from ClinVar PMID:19542096
- Syne2 (spectrin repeat containing nuclear envelope protein 2): ISO from ClinVar PMID:25741868
- Tmem67 (transmembrane protein 67): ISO from ClinVar PMID:25741868
- Ttbk2 (tau tubulin kinase 2): ISO from ClinVar PMID:25741868
- Tubb3 (tubulin, beta 3 class III): ISO from ClinVar PMID:25741868
- Wfs1 (wolframin ER transmembrane glycoprotein): ISO from ClinVar PMID:12955714

Further genes annotated to more specific terms (7):
- Chp1 (calcineurin-like EF-hand protein 1)
- Vamp1 (vesicle-associated membrane protein 1)
- Tgfbr1 (transforming growth factor, beta receptor 1)
- Tuba4a (tubulin, alpha 4A)
- Mars2 (methionyl-tRNA synthetase 2, mitochondrial)
- Ankfy1 (ankyrin repeat and FYVE domain containing 1)
- Nkx6-2 (NK6 homeobox 2)

Disease: spastic ataxia
A hereditary ataxia that is characterized by early onset of cerebellar ataxia, pyramidal tract signs and peripheral neuropathy.
Identifier: DOID:0050952
Parent terms: is a hereditary ataxia; is a intellectual disability; is a optic atrophy; is a Spinocerebellar Ataxias; is a Muscle Spasticity
Child terms with annotated genes: spastic ataxia 1 (1); spastic ataxia 2 (1); spastic ataxia 3 (2); spastic ataxia 4 (1); spastic ataxia 5 (1); Charlevoix-Saguenay spastic ataxia (3); spastic ataxia 8 (1); Spastic Ataxia 9, Autosomal Recessive (1); Spastic Ataxia 10, Autosomal Recessive (1); ATAXIA, SPASTIC, CHILDHOOD-ONSET, AUTOSOMAL RECESSIVE, WITH OPTIC ATROPHY AND MENTAL RETARDATION (1); Spastic ataxia 11, autosomal dominant (1)
